diarrhea
Xenopus tropicalis, Alliance of Genome Resources disease annotations

A gastrointestinal system disease described as the condition of having frequent loose or liquid bowel movements. Acute diarrhea is a common cause of death in developing countries and the second most common cause of infant deaths worldwide. The loss of fluids through diarrhea can cause severe dehydration which is one cause of death in diarrhea sufferers. Along with water, sufferers also lose dangerous amounts of important salts, electrolytes, and other nutrients. There are at least four types of diarrhea: secretory diarrhea, osmotic diarrhea, motility-related diarrhea, and inflammatory diarrhea.

Identifier: DOID:13250
Synonyms: diarrheas; diarrhoea
Parent terms: is a gastrointestinal system disease; is a Digestive Signs and Symptoms
Child terms with annotated genes: secretory diarrhea (7); congenital diarrhea (19); glucose-galactose malabsorption (2); functional diarrhea (1); Infantile Diarrhea (4)
Evidence codes: IEA electronic annotation

Associated genes (13):
- LOC100497569 (galactoside 2-alpha-L-fucosyltransferase 2): implicated via orthology, IEA based on FUT2 (Hsa)
- lct.2 (lactase, gene 2): implicated via orthology, IEA based on Lct (Rno)
- slc26a3.3 (solute carrier family 26 member 3 gene 3): implicated via orthology, IEA based on SLC26A3 (Hsa)
- LOC100487812 (galactoside 2-alpha-L-fucosyltransferase 2): implicated via orthology, IEA based on FUT2 (Hsa)
- slc10a2 (solute carrier family 10 (sodium/bile acid cotransporter), member 2): implicated via orthology, IEA based on SLC10A2 (Hsa)
- agr2 (anterior gradient 2, protein disulphide isomerase family member): implicated via orthology, IEA based on AGR2 (Hsa)
- nfkbia (NFKB inhibitor alpha): implicated via orthology, IEA based on NFKBIA (Hsa)
- treh (trehalase): implicated via orthology, IEA based on TREH (Hsa)
- fut2 (fucosyltransferase 2 (H blood group)): implicated via orthology, IEA based on FUT2 (Hsa)
- fut1 (fucosyltransferase 1 (H blood group)): implicated via orthology, IEA based on FUT2 (Hsa)
- mme (membrane metalloendopeptidase): implicated via orthology, IEA based on Mme (Rno)
- slc51b (solute carrier family 51 subunit beta): implicated via orthology, IEA based on SLC51B (Hsa)
- slc26a3.2 (solute carrier family 26 member 3): implicated via orthology, IEA based on SLC26A3 (Hsa)

Further genes annotated to more specific terms (24):
- gucy2c (guanylate cyclase 2C)
- XB940087 (uncharacterized XB940087)
- cdc42 (cell division cycle 42)
- myo1a (myosin IA)
- neurog3 (neurogenin 3)
- spint2 (serine peptidase inhibitor, Kunitz type, 2)
- myo5a (myosin VA)
- acsl5 (acyl-CoA synthetase long chain family member 5)
- plvap (plasmalemma vesicle associated protein)
- skic3 (SKI3 subunit of superkiller complex)
- myo5b (myosin VB)
- grwd1 (glutamate-rich WD repeat containing 1)
- dock8 (dedicator of cytokinesis 8)
- dgat1 (diacylglycerol O-acyltransferase 1)
- epcam (epithelial cell adhesion molecule)
- myo5c (myosin VC)
- slc9a3 (solute carrier family 9 member A3)
- foxp3 (forkhead box P3)
- wnt2b (Wnt family member 2B)
- LOC116406445 (sodium/glucose cotransporter 1-like)
- fos (FBJ murine osteosarcoma viral oncogene homolog)
- stx3 (syntaxin 3)
- skic2 (SKI2 subunit of superkiller complex)
- slc5a1 (solute carrier family 5 member 1, gene 1)
